zinc ion import into Golgi lumen (GO:1904257)
Homo sapiens, miEAA, GO Annotations indirect mature

microRNAs (155):
hsa-let-7b-5p, hsa-let-7d-5p, hsa-miR-101-3p, hsa-miR-103a-3p, hsa-miR-105-5p, hsa-miR-106a-5p, hsa-miR-106b-5p, hsa-miR-107, hsa-miR-1178-3p, hsa-miR-1207-5p, hsa-miR-1228-3p, hsa-miR-124-3p, hsa-miR-1247-3p, hsa-miR-1250-3p, hsa-miR-1281, hsa-miR-1321, hsa-miR-135a-3p, hsa-miR-142-3p, hsa-miR-142-5p, hsa-miR-1468-3p, hsa-miR-148a-5p, hsa-miR-153-5p, hsa-miR-155-5p, hsa-miR-15b-3p, hsa-miR-17-5p,
hsa-miR-1827, hsa-miR-185-5p, hsa-miR-186-5p, hsa-miR-193b-3p, hsa-miR-196a-5p, hsa-miR-196b-5p, hsa-miR-1976, hsa-miR-199a-3p, hsa-miR-199b-3p, hsa-miR-19a-3p, hsa-miR-19b-3p, hsa-miR-203b-3p, hsa-miR-20a-5p, hsa-miR-20b-5p, hsa-miR-2113, hsa-miR-218-5p, hsa-miR-221-3p, hsa-miR-2355-5p, hsa-miR-2467-3p, hsa-miR-2681-5p, hsa-miR-31-3p, hsa-miR-3129-5p, hsa-miR-3133, hsa-miR-3160-3p, hsa-miR-33a-3p,
hsa-miR-340-5p, hsa-miR-361-5p, hsa-miR-3674, hsa-miR-3679-3p, hsa-miR-3689d, hsa-miR-3714, hsa-miR-374b-3p, hsa-miR-377-3p, hsa-miR-377-5p, hsa-miR-382-3p, hsa-miR-3907, hsa-miR-3929, hsa-miR-3934-3p, hsa-miR-423-3p, hsa-miR-4257, hsa-miR-4270, hsa-miR-4279, hsa-miR-4280, hsa-miR-4306, hsa-miR-4441, hsa-miR-4446-5p, hsa-miR-4478, hsa-miR-4484, hsa-miR-4485-5p, hsa-miR-4487,
hsa-miR-4511, hsa-miR-4524a-5p, hsa-miR-4524b-5p, hsa-miR-455-3p, hsa-miR-4644, hsa-miR-4649-3p, hsa-miR-4663, hsa-miR-4680-5p, hsa-miR-4720-3p, hsa-miR-4722-3p, hsa-miR-4722-5p, hsa-miR-4728-3p, hsa-miR-4729, hsa-miR-4732-5p, hsa-miR-4735-3p, hsa-miR-4739, hsa-miR-4742-3p, hsa-miR-4756-5p, hsa-miR-4761-5p, hsa-miR-4763-3p, hsa-miR-4768-3p, hsa-miR-4772-3p, hsa-miR-4781-3p, hsa-miR-4804-3p, hsa-miR-485-5p,
hsa-miR-4999-5p, hsa-miR-503-3p, hsa-miR-5186, hsa-miR-5192, hsa-miR-519d-3p, hsa-miR-526b-3p, hsa-miR-548aj-5p, hsa-miR-548an, hsa-miR-548aw, hsa-miR-548f-5p, hsa-miR-548g-5p, hsa-miR-548x-5p, hsa-miR-558, hsa-miR-5590-3p, hsa-miR-5680, hsa-miR-5696, hsa-miR-579-3p, hsa-miR-582-5p, hsa-miR-6086, hsa-miR-6134, hsa-miR-6499-3p, hsa-miR-6516-5p, hsa-miR-655-5p, hsa-miR-664b-3p, hsa-miR-665,
hsa-miR-6727-3p, hsa-miR-6746-5p, hsa-miR-6747-3p, hsa-miR-6754-5p, hsa-miR-6755-5p, hsa-miR-6757-3p, hsa-miR-6768-3p, hsa-miR-6771-5p, hsa-miR-6778-3p, hsa-miR-6799-5p, hsa-miR-6806-5p, hsa-miR-6807-5p, hsa-miR-6808-5p, hsa-miR-6828-5p, hsa-miR-6832-5p, hsa-miR-6840-3p, hsa-miR-6841-5p, hsa-miR-6851-5p, hsa-miR-6880-5p, hsa-miR-6884-5p, hsa-miR-6890-3p, hsa-miR-6893-5p, hsa-miR-7158-3p, hsa-miR-7158-5p, hsa-miR-7160-5p,
hsa-miR-7847-3p, hsa-miR-7853-5p, hsa-miR-8077, hsa-miR-93-5p, hsa-miR-940
